# ruboxistaurin

Organism: Homo sapiens
Source: Probes & Drugs

Targets (122):
- AAK1 (AP2 associated kinase 1): biochemical pActivity 6.05
- AKT2 (AKT serine/threonine kinase 2): biochemical pActivity 5.06
- AKT3 (AKT serine/threonine kinase 3): biochemical pActivity 5.85
- AURKC (aurora kinase C): biochemical pActivity 5.52
- BMP2K (BMP2 inducible kinase): biochemical pActivity 6.02
- CAMK1D (calcium/calmodulin dependent protein kinase ID): biochemical pActivity 5.46
- CAMK2A (calcium/calmodulin dependent protein kinase II alpha): biochemical pActivity 5.21
- CAMK2B (calcium/calmodulin dependent protein kinase II beta): biochemical pActivity 5.21
- CAMK2D (calcium/calmodulin dependent protein kinase II delta): biochemical pActivity 5.21
- CAMK2G (calcium/calmodulin dependent protein kinase II gamma): biochemical pActivity 5.21
- CAMKK1 (calcium/calmodulin dependent protein kinase kinase 1): biochemical pActivity 5.3
- CAMKK2 (calcium/calmodulin dependent protein kinase kinase 2): biochemical pActivity 5.62
- CDK16 (cyclin dependent kinase 16): biochemical pActivity 5.34
- CDK4 (cyclin dependent kinase 4): biochemical pActivity 6.55
- CDK7 (cyclin dependent kinase 7): biochemical pActivity 5.77
- CDKL5 (cyclin dependent kinase like 5): biochemical pActivity 5.39
- CHEK1 (checkpoint kinase 1): biochemical pActivity 6.27
- CHEK2 (checkpoint kinase 2): biochemical pActivity 5.43
- CILK1 (ciliogenesis associated kinase 1): biochemical pActivity 6.62
- CIT (citron rho-interacting serine/threonine kinase): biochemical pActivity 5.85
- CLK1 (CDC like kinase 1): biochemical pActivity 6.04
- CLK2 (CDC like kinase 2): biochemical pActivity 6.38
- CLK4 (CDC like kinase 4): biochemical pActivity 5.72
- CSNK2A1 (casein kinase 2 alpha 1): biochemical pActivity 5.44
- CSNK2A2 (casein kinase 2 alpha 2): biochemical pActivity 5.32
- DAPK1 (death associated protein kinase 1): biochemical pActivity 6.01
- DAPK2 (death associated protein kinase 2): biochemical pActivity 5.58
- DAPK3 (death associated protein kinase 3): biochemical pActivity 5.49
- DMPK (DM1 protein kinase): biochemical pActivity 6.55
- DYRK1A (dual specificity tyrosine phosphorylation regulated kinase 1A): biochemical pActivity 6.28
- DYRK1B (dual specificity tyrosine phosphorylation regulated kinase 1B): biochemical pActivity 5.27
- EGFR (epidermal growth factor receptor): biochemical pActivity 5.21
- FGFR1 (fibroblast growth factor receptor 1): biochemical pActivity 5.29
- FLT3 (fms related receptor tyrosine kinase 3): biochemical pActivity 6.55
- GAK (cyclin G associated kinase): biochemical pActivity 5.96
- GRK1 (G protein-coupled receptor kinase 1): biochemical pActivity 6.1
- GRK4 (G protein-coupled receptor kinase 4): biochemical pActivity 6.23
- GRK7 (G protein-coupled receptor kinase 7): biochemical pActivity 6.51
- GSK3A (glycogen synthase kinase 3 alpha): biochemical pActivity 5.14
- GSK3B (glycogen synthase kinase 3 beta): biochemical pActivity 5.58
- HCK (HCK proto-oncogene, Src family tyrosine kinase): biochemical pActivity 5.55
- HIPK1 (homeodomain interacting protein kinase 1): biochemical pActivity 6.82
- HIPK2 (homeodomain interacting protein kinase 2): biochemical pActivity 6.92
- HIPK3 (homeodomain interacting protein kinase 3): biochemical pActivity 7.06
- HIPK4 (homeodomain interacting protein kinase 4): biochemical pActivity 7.0
- JAK3 (Janus kinase 3): biochemical pActivity 6.15
- KIT (KIT proto-oncogene, receptor tyrosine kinase): biochemical pActivity 5.93
- LATS1 (large tumor suppressor kinase 1): biochemical pActivity 5.58
- LATS2 (large tumor suppressor kinase 2): biochemical pActivity 6.19
- LCK (LCK proto-oncogene, Src family tyrosine kinase): biochemical pActivity 5.89
- LRRK2 (leucine rich repeat kinase 2): biochemical pActivity 5.01
- MAP2K4 (mitogen-activated protein kinase kinase 4): biochemical pActivity 6.03
- MAP2K5 (mitogen-activated protein kinase kinase 5): biochemical pActivity 5.96
- MAP2K6 (mitogen-activated protein kinase kinase 6): biochemical pActivity 5.41
- MAP3K19 (mitogen-activated protein kinase kinase kinase 19): biochemical pActivity 7.32
- MAP3K2 (mitogen-activated protein kinase kinase kinase 2): biochemical pActivity 6.15
- MAP3K3 (mitogen-activated protein kinase kinase kinase 3): biochemical pActivity 6.77
- MAP3K9 (mitogen-activated protein kinase kinase kinase 9): biochemical pActivity 5.85
- MAP4K1 (mitogen-activated protein kinase kinase kinase kinase 1): biochemical pActivity 5.58
- MAP4K2 (mitogen-activated protein kinase kinase kinase kinase 2): biochemical pActivity 6.54
- MAP4K3 (mitogen-activated protein kinase kinase kinase kinase 3): biochemical pActivity 5.08
- MAP4K5 (mitogen-activated protein kinase kinase kinase kinase 5): biochemical pActivity 5.08
- MAPK15 (mitogen-activated protein kinase 15): biochemical pActivity 7.06
- MARK2 (microtubule affinity regulating kinase 2): biochemical pActivity 5.64
- MINK1 (misshapen like kinase 1): biochemical pActivity 6.51
- MKNK1 (MAPK interacting serine/threonine kinase 1): biochemical pActivity 5.15
- MYLK (myosin light chain kinase): biochemical pActivity 6.54
- NUAK1 (NUAK family kinase 1): biochemical pActivity 5.75
- NUAK2 (NUAK family kinase 2): biochemical pActivity 6.5
- PDF (peptide deformylase, mitochondrial): inhibitor
- PDGFRB (platelet derived growth factor receptor beta): biochemical pActivity 5.16
- PDPK1 (3-phosphoinositide dependent protein kinase 1): biochemical pActivity 6.16
- PHKG1 (phosphorylase kinase catalytic subunit gamma 1): biochemical pActivity 5.43
- PIM1 (Pim-1 proto-oncogene, serine/threonine kinase): inhibitor; biochemical pActivity 6.7
- PIM2 (Pim-2 proto-oncogene, serine/threonine kinase): inhibitor; biochemical pActivity 4.7
- PIM3 (Pim-3 proto-oncogene, serine/threonine kinase): biochemical pActivity 7.92
- PIP4K2B (phosphatidylinositol-5-phosphate 4-kinase type 2 beta): biochemical pActivity 6.08
- PIP5K1A (phosphatidylinositol-4-phosphate 5-kinase type 1 alpha): biochemical pActivity 6.16
- PIP5K1C (phosphatidylinositol-4-phosphate 5-kinase type 1 gamma): biochemical pActivity 6.29
- PKN1 (protein kinase N1): biochemical pActivity 6.46
- PKN2 (protein kinase N2): biochemical pActivity 5.82
- PLK4 (polo like kinase 4): biochemical pActivity 5.33
- PRKACA (protein kinase cAMP-activated catalytic subunit alpha): biochemical pActivity 5.27
- PRKACB (protein kinase cAMP-activated catalytic subunit beta): biochemical pActivity 5.5
- PRKCA (protein kinase C alpha): inhibitor; biochemical pActivity 6.44
- PRKCB (protein kinase C beta): inhibitor; biochemical pActivity 8.23; cellular pActivity 5.42; drug target
- PRKCD (protein kinase C delta): inhibitor; biochemical pActivity 6.6
- PRKCE (protein kinase C epsilon): biochemical pActivity 6.22
- PRKCG (protein kinase C gamma): inhibitor; biochemical pActivity 6.52
- PRKCH (protein kinase C eta): biochemical pActivity 6.52
- PRKCI (protein kinase C iota): biochemical pActivity 5.85
- PRKCQ (protein kinase C theta): biochemical pActivity 6.5
- PRKCZ (protein kinase C zeta): biochemical pActivity 6.5
- PRKD2 (protein kinase D2): biochemical pActivity 6.05
- PRKG2 (protein kinase cGMP-dependent 2): biochemical pActivity 5.51
- PRP4K (pre-mRNA processing factor kinase PRP4K): biochemical pActivity 5.8
- RIOK1 (RIO kinase 1): biochemical pActivity 6.09
- RIOK3 (RIO kinase 3): biochemical pActivity 6.19
- ROS1 (ROS proto-oncogene 1, receptor tyrosine kinase): biochemical pActivity 5.24
- RPS6KA1 (ribosomal protein S6 kinase A1): biochemical pActivity 6.4
- RPS6KA2 (ribosomal protein S6 kinase A2): biochemical pActivity 6.55
- RPS6KA3 (ribosomal protein S6 kinase A3): biochemical pActivity 5.44
- RPS6KA4 (ribosomal protein S6 kinase A4): biochemical pActivity 5.21
- RPS6KA5 (ribosomal protein S6 kinase A5): biochemical pActivity 5.89
- RPS6KA6 (ribosomal protein S6 kinase A6): biochemical pActivity 5.64
- RPS6KB1 (ribosomal protein S6 kinase B1): biochemical pActivity 6.68
- SGK3 (serum/glucocorticoid regulated kinase family member 3): biochemical pActivity 5.85
- SLK (STE20 like kinase): biochemical pActivity 6.22
- SRPK1 (SRSF protein kinase 1): biochemical pActivity 5.92
- SRPK2 (SRSF protein kinase 2): biochemical pActivity 5.96
- SRPK3 (SRSF protein kinase 3): biochemical pActivity 5.8
- STK10 (serine/threonine kinase 10): biochemical pActivity 6.26
- STK11 (serine/threonine kinase 11): biochemical pActivity 5.23
- STK3 (serine/threonine kinase 3): biochemical pActivity 6.02
- STK33 (serine/threonine kinase 33): biochemical pActivity 5.54
- STK4 (serine/threonine kinase 4): biochemical pActivity 6.66
- TAOK1 (TAO kinase 1): biochemical pActivity 5.75
- TAOK2 (TAO kinase 2): biochemical pActivity 5.41
- TAOK3 (TAO kinase 3): biochemical pActivity 7.01
- TBK1 (TANK binding kinase 1): biochemical pActivity 6.01
- TLK1 (tousled like kinase 1): biochemical pActivity 5.68
- TNIK (TRAF2 and NCK interacting kinase): biochemical pActivity 5.24
